MP_INCREASED_CELLULAR_SENSITIVITY_TO_ULTRAVIOLET_IRRADIATION_INDUCED_CELL_DEATH
Mus musculus, MSigDB 2026.2.Mm, Mammalian Phenotype Ontology

greater incidence of cell death following exposure to ultraviolet irradiation

Exact source: MP:0008410

Members (26):
Abraxas2, Atr, Casp3, Cdkn1a, Chd2, Ddias, Ercc2, Ercc3, Ercc4, Ercc6, Ercc8, Hmgn1, Ing1, Jund, Polk, Prkdc, Rasa1, Rnf168, Ro60, Sirt1, Trp53, Usp4, Usp47, Vasn, Xpa,
Xpc
